Set: cellular macromolecule localization
Species: Homo sapiens
Database: Harmonizome dataset GO Biological Process Annotations 2015
Description: Any process in which a macromolecule is transported to, and/or maintained in, a specific location at the level of a cell. Localization at the cellular level encompasses movement within the cell, from within the cell to the cell surface, or from one location to another at the surface of a cell. (Gene Ontology, GO_0070727)
Link: http://amigo.geneontology.org/amigo/term/GO:0070727
Set type: biological process

Genes (677):
RAB15, TERF2, BCAP31, CD24, CELSR1, GFER, ETV5, LAMTOR5, RPAIN, RPS7, PIGW, DNAJC19, PEX26, RPL30, RAMP3, MTX3, PDE2A, CASC3, MTCH2, TMED2, ZFAND6, PMPCA, RPL27A, CNTN2, ATP6V1D,
STAU1, PRKN, RPL13, SEC62, NRXN1, PEX3, RPL27, MCM3AP, SNF8, C2CD3, RPL15, RPLP0, TIMM22, PTPRU, RPL18A, RPS17, BUB1B, LAMTOR3, KIF13A, AP3D1, VAMP2, MYO1C, PES1, SMURF1, CRIPT,
SYNGAP1, EXOSC3, RPL36A, MAGI2, BICD1, CDC42, SEC63, VPS28, DENND4C, RPL31, PEX14, RERE, DISC1, SHH, ZFYVE27, RAB3IP, RPL5, RAB8A, PRPF19, IRS1, RPLP1, FYB1, UBAC2, RPS9, CTNNA1,
GFY, BSG, CHAMP1, SCARB2, BBS4, RAP2A, KPNB1, WAPL, MRAP, ATG3, TRIP11, SPTBN1, NUP93, PRICKLE1, VTI1A, RGPD3, RAPGEF2, SRP19, RAD21, KLHL21, RPL12, GAS6, FLNA, TOR1AIP2, RAB3B,
SEC11A, ABCA7, SPCS1, RPS5, MUSK, PTCH1, NUP214, EXOC3L1, CHCHD4, NPHP1, MYO5A, COL1A1, ZW10, RRAGD, SLC25A6, CEP68, RPL3L, USP4, IPO13, STXBP1, FGF10, RRAGC, LATS2, CEP72, ITGB1BP1,
CDK5, ARMCX3, GOLGA1, VPS13A, KRT18, DLG3, GRPEL2, RPL28, RAB8B, RPL23A, SYK, CNTLN, EXOC3L2, RAB11A, RTP3, MACF1, KPNA4, RPL23, SPATA7, TIMM21, PAF1, SCN3B, CDK1, IPO9, TINF2,
ITGB7, HDGFL1, TOMM34, RAB10, CLIP1, RPL6, TSC2, IFT20, TIMM17A, CACNB1, CPLANE2, BCAP29, RPL35A, PHIP, RPL4, SNX10, TIMM9, MSX1, BBS2, AP3B1, ID4, NFASC, RPS19, AGRN, LAMTOR1,
EGF, BBS9, RPS13, PTPRK, NEDD4, RAB3D, PEX5, RPL37A, NACC2, ARF6, PEX19, IPO7, ARL6IP1, F2R, PCM1, TOR1AIP1, RAB12, PEX12, RPS16, UGT8, STX17, RPS12, LMNA, RPL9, CDC50A,
TIMM8B, RPS3, PRKG2, TOPORS, AP1AR, VPS13D, ACAP2, FGF7, GOLPH3, PRKCZ, CENPA, RAB26, HSP90AA1, CRB3, RANBP2, PIK3R1, TTC21B, OPTN, MAPK9, AXIN2, CFL1, LAMTOR4, FBLN5, RAB31, TIMM10B,
AP3M1, NLRP5, MDM2, HIKESHI, NCF1, MYL12A, TXNIP, EHD2, WASL, RAB40C, RAB37, CTNNB1, MFF, NAGPA, PPP1R10, CTDNEP1, JAK2, ADORA1, DNM1L, OGA, TERF2IP, TNFAIP2, RPL26L1, TGFB2, SSR1,
RPL24, RPS15A, PEX6, DLG4, CROCC, RTP4, PIK3R4, CBLB, ADRB1, PARD3, TIMM8A, CDH1, RAB33B, PALS1, SAMM50, NUP155, TUB, ZDHHC23, ANK2, JUN, RAB13, ATP1B1, RER1, SYNE2, DNAJA1,
PDIA3, AKT2, MARCHF5, KCNE2, PPP3CA, PPIL2, NLGN2, STAT3, RPL41, DIAPH1, VTI1B, TIMM17B, RGPD8, ARL6, HEPACAM, AURKB, DOK7, TIMM10, RAMP1, TRAPPC8, TRNT1, HTR2A, RPSA, SMAD7, SEC61A1,
SPO11, RPL21, SEC61B, DVL2, BANP, RAB40A, IPO5, NHERF1, MTX2, EPB41L3, NDUFA13, PACSIN2, PYGO1, RPL8, AGT, INPP5K, ANK3, VCL, OBSCN, CRACR2B, ID1, TRAM1, SYS1, RPL7, RPS3A,
RABGEF1, VPS25, HASPIN, BLZF1, LIN7A, RCC2, AURKA, BMP4, DMD, BMP7, GRPEL1, KNL1, LIN7C, PIKFYVE, HEY2, AMN, SH3BP4, INTS13, STIL, DRC4, SUMO1, XPO1, SEC61G, NRP1, YWHAZ,
VAPA, TRPS1, ZFYVE16, ATG4D, RAC1, TIMM44, ARFRP1, HGS, RPL10, KPNA2, MID1, CAV3, MRAP2, SNX16, RPS4Y1, WNT3A, FGF13, NSF, EHD3, HPS6, RAB34, CD63, CEP250, ZNF385A, RPL39,
LIN7B, DLG2, VAMP3, RPS25, CHMP4A, RFTN1, ITGA4, KPNA1, RPL38, RAMP2, RPS10, FRMD6, ABL2, TIMM13, MAP7, EXOSC2, TOR1A, MTERF4, PRKCI, CHM, NIPBL, RB1, MICALL1, LRRTM4, MGARP,
RAB40AL, DAG1, RPL36, TNIK, LRRK2, SRP72, TMEM33, HSPA4, MTX1, CALR, HOOK3, RPS6, HTT, RPS20, KPNA6, RPS2, SIN3A, CHMP4B, RPN1, CAV1, SPDL1, FIS1, RPL19, KPNA5, GOLGA7,
TOMM20, PAQR3, ITGAL, UBA52, COG3, ZBTB16, SPRN, DLG1, ICMT, TMCO6, CNEP1R1, RPS14, VPS41, TOMM7, RPS23, MAPRE1, RAPSN, RGPD4, PACSIN1, PARP3, EXOC8, RELN, DVL1, SEC11C, PIGR,
RPL7A, PAM16, KPNA3, BBS1, RPS11, GRIK2, ZDHHC18, RAB40B, BECN1, MFN2, RPL34, VPS13C, TOMM40, LRP4, TOB1, MZT1, WDR19, SRP68, PMPCB, TBC1D32, ANXA2, RPL29, JAK3, MYADM, CAPN3,
SPCS2, NKD2, ESCO2, PACS2, ATG4A, PEX2, VAMP7, RPL22, SIX1, PEX7, ATG4B, PEX1, EXOC3L4, VAMP5, GOLGA4, NUBP1, ACD, WNT5A, LONP2, TGFB1, PIP5K1A, FBXO7, ADIPOQ, SHANK3, RPS21,
ATP1B3, TGFB3, TCF7L2, RPL10A, SRP9, DNLZ, SSNA1, ANK1, TIMM50, ING1, KCNIP4, OBSL1, PALM, SNUPN, PACS1, OSBPL8, C2CD5, HSPA9, EXOC3, PML, RPL32, PEX16, RPL3, ANGPT1, NLGN1,
RAB3A, SDCBP, EZH2, EXOSC10, PEX10, RPL37, PPP1R15A, SPCS3, ZFYVE9, RAN, SSR3, IPO11, TOMM22, IFT140, RGPD1, GCC1, TPR, RPL26, ABCA12, BID, WDR45B, RPL14, RRAGA, TNKS, TOMM6,
RPL13A, WDR45, P2RY1, WIPI2, MADCAM1, WNT11, CNTNAP2, AIP, WIPI1, NRXN2, LAMTOR2, TOMM70, MAPK1, DDOST, SMO, TOMM5, FCHO2, NDC1, MESD, RPS15, RRAGB, APOE, PTTG1IP, IFT122, GPR158,
GPHN, CNTNAP1, SRP54, KCNIP3, TSPO, GDAP1, GRID2, ZDHHC22, EYA1, TAOK2, FCN1, PAX6, SRP14, RAB38, HHEX, TIMM23, GPIHBP1, SIX2, CNGB1, RPS27A, PICK1, TEX15, MEX3D, CSRP3, ITGB2,
RPS18, LRRC4, SH3PXD2B, CORO1B, SSR4, AJUBA, GOSR2, SSR2, SORL1, TNKS2, RPL35, GRIK5, RPLP2, RPS24, FGF9, JSRP1, DPP6, SUMO3, BAG4, LACRT, RPL18, RPS27, CEP83, RAB35, NCKIPSD,
PEX5L, RPS28, GBF1, RANBP17, RGPD2, SIX4, COG7, SRPRB, SRPRA, RAB6A, REEP2, MTBP, AMOT, GSK3B, PADI6, DPP10, GCC2, RAB3C, RAPGEF6, AHI1, RPS8, NOP58, RPN2, SEC16B, PAK1,
RPL11, KPNA7, RPS4X, DRD1, PLK1, TNPO3, ARL1, TESC, CALCR, MID2, PLRG1, DNAJA3, NME7, RAB7A, ATG4C, PLEKHF1, VAMP4, PDZD11, EMP2, CACNA1A, ATG9A, FERMT2, FCER1G, TOLLIP, RPS29,
HES1, CPE
